mlph
Homo sapiens, Harmonizome dataset GeneRIF Biological Term Annotations

melanophilin. This gene encodes a member of the exophilin subfamily of Rab effector proteins. The protein forms a ternary complex with the small Ras-related GTPase Rab27A in its GTP-bound form and the motor protein myosin Va. A similar protein complex in mouse functions to tether pigment-producing organelles called melanosomes to the actin cytoskeleton in melanocytes, and is required for visible pigmentation in the hair and skin. A mutation in this gene results in Griscelli syndrome type 3, which is characterized by a silver-gray hair color and abnormal pigment distribution in the hair shaft. Several alternatively spliced transcript variants encoding different isoforms have been found for this gene. [provided by RefSeq, Jul 2013] (NCBI Entrez Gene Database, 79083)

Set type: biological term
Association: gene-biological term associations from literature-supported statements describing functions of genes
Measurement: association by literature curation

Genes (4):
MLPH ZNF205 RAB27A MPV17
